GLYR1 (glyoxylate reductase 1 homolog)
Homo sapiens, ChEA3 tissue library, upper GI

Content: genes co-expressed with the factor in samples of this tissue

Co-expressed genes (300):
LIMS2, FAM86GP, RP4-728D4.3, CTD-2533K21.1, LAMTOR5P1, RP11-47G4.1, NTN5, SETD1B, RP3-522D1.2, RP3-403A15.1, WDR25, SOHLH2, HOXB4, WDR55, TMEM39A, CDK14, GPR143, RPS7P15, DDX42, UVSSA, RPL23AP55, NRL, POR, SNRPCP13, FBXO3,
RAB15, ACVR1, RP11-680G24.4, NOP56P2, ZC3H11A, CXCL13, COL26A1, RPL21P133, ARGFX, ST7, RBPMS2, KRT8P11, TENT2, TMEM240, QRFP, SNX25P1, TDRD10, FKBP4P1, RP11-29H23.5, KLHL10, RP11-10L12.2, ATL2, BRD7P4, ZNF662, PDSS1P1,
RASSF3, RP11-568G11.4, PPIHP1, TACR2, RP11-613E4.5, SHROOM2, SLC25A5P2, GS1-44D20.1, RP11-554L12.2, LIPN, OR5C1, RP11-719K4.3, MTCO1P14, CTD-2647E9.1, RP11-447H19.3, GMEB2, RPS10P3, POLN, C4orf50, NF1P12, XXBAC-BPG181M17.5, RPL14P5, FKBP8, CALM2P2, ADRB3,
YY1AP1, BAG6, MAGEA2, MYH13, ATF6, TMEM214, AQP11, UPF3AP1, ABCB7, DENND1C, XXBAC-B562F10.12, AKAP11, TMEM259, CXCR1, SMYD1, CLMP, FHIP1B, SLC25A23, PIK3R2, KRTAP1-5, CH17-248H7.3, EIF2S2P3, MICALL2, IMPDH1P10, ASB5,
TMEM129, KCNF1, LPAR4, EHBP1L1, SRM, TTC39A, RUSF1, TJP2, SPOCK1, VCPIP1, MFN2, GCLC, STX17, SLC10A1, GPR156, RP11-140L24.4, SSH3, ZDHHC17, PNLIPRP2, NDUFA9P1, ZNF962P, PANX1, POLR3GL, PSEN1, SMG6,
PLEKHA7, PGS1, LIG4, ABL1, MTND2P28, ZNF248, AC007229.3, NPM1P24, ANAPC2, MORC1, ATP2B4, PTPRN2, KLHL27, POFUT2, RP11-172F4.2, CYP2D7, RADX, RP11-288K12.1, HCFC1, ITGAV, OCRL, SLC71A1, UBIAD1, FOXO1, INHCAP,
ANXA7, KCND3, CTD-2021A8.3, UBL3, AXL, MIR1915HG, STAT5B, RP11-544O24.2, NXPH4, EEF2, SEC31A, ZNF592, CLCN7, DMPK, VAMP7, TLE3, CH17-164J11.1, TMPPE, CTD-2547L16.3, PPP1R15B, SELENOI, RP11-231C18.3, KSR1, RHD, CMC4,
ATF7, NFE2L1, VPS13D, BCAR1, PACS1, ARF6, PCGF5, STK38L, RBAK, RP11-958N24.1, AIFM2, HNRNPUL1, ACTN1, PPP1R26P1, HTT, TES, CBX3P1, CD46, ZMYM4, SPSB1, MTSS2, TCEAL6, BRAT1, TRIM26, C6orf163,
SLC52A2, EIF4G2, IL17RC, ADAMTS19, GOLGA2P9, AMER3, SS18L1, PROS1, ZNF783, PREX2, TESK1, TNIP2, ENTPD6, CTD-2207O23.3, COX15, BTBD3, IGSF22, WDR20, SENP3, SOX7, SETDB1, CTD-3138B18.4, RARA, PPM1L, EIF1AXP1,
TOGARAM1, RP11-162P23.2, MAP2K4, FBRS, MTND5P12, MIB2, FBXW5, PUM2, UBE2O, RP11-701I24.1, MFGE8, SMAD7, LAMB2, AC009237.8, BAD, LNPEP, PRAMEF17, UCP3, RBM12, DNAJB5, SPTBN1, ABCF3, ZNF655, EEF1A1P14, FLII,
TIMM8A, RP11-55K22.2, TRIM5, HEATR5B, SNCAIP, ATP5MF-PTCD1, KIAA2013, LLNLF-173C4.1, TNRC18, TARS3, DDX1, SLC39A11, UBR4, PYGB, ZNF768, PTPN14, APP, CSRP1, KCTD7, PSME4, C22orf39, AC138517.6, GOLPH3, CT62, OGFR,
ELK4, EDC4, IGF2R, TTC7A, CPD, ARHGEF17, SKI, FGL2, AC010240.2, CNOT12, PCYT1A, RP11-758I14.3, CSDE1, USP12, FNDC4, ZNF552, THAP4, PRKAB2, KCNN3, TEAD1, CCDC71, MICALL1, ENGASE, ATG2A, EIF4G1
